Relations of Homo sapiens SIL1 in curated interaction databases, through Pathway Commons

SIL1 interacts with ADAM18 (BioGRID) [PMID 33961781]; ADAMTS4 (BioGRID) [PMID 33961781]; AGA (BioGRID) [PMID 33961781]; B3GALT4 (BioGRID) [PMID 33961781]; BRICD5 (BioGRID) [PMID 33961781]; C1QTNF7 (BioGRID) [PMID 33961781]; C1QTNF9B (BioGRID) [PMID 33961781]; C1orf54 (BioGRID) [PMID 33961781]; CALR3 (BioGRID) [PMID 34079125]; CAPNS1 (IntAct) [PMID 31258504]; CBLN4 (BioGRID) [PMID 33961781]; CCDC124 (BioGRID) [PMID 35831314]; CCND3 (BioGRID) [PMID 21988832]; CEP192 (IntAct/BioGRID) [PMID 28514442, 33961781]; CNPY3 (BioGRID) [PMID 36966971]; CNTNAP1 (IntAct/BioGRID) [PMID 28514442, 33961781]; COL14A1 (IntAct/BioGRID) [PMID 28514442, 33961781]; CRIPTO (IntAct/BioGRID) [PMID 28514442, 33961781]; DNAJB11 (IntAct) [PMID 31258504]; DNASE1L1 (BioGRID) [PMID 33961781]; DPEP2 (BioGRID) [PMID 33961781]; EDRF1 (IntAct/BioGRID) [PMID 28514442, 33961781]; ERGIC2 (IntAct/BioGRID) [PMID 28514442, 33961781]; FAM20C (BioGRID) [PMID 32149426]; FBXO6 (BioGRID) [PMID 22268729].
SIL1 interacts with FCGR3B (BioGRID) [PMID 33961781]; FEM1C (BioGRID) [PMID 33398168, 33398170]; FOXA1 (BioGRID) [PMID 30572598]; GLB1L3 (IntAct/BioGRID) [PMID 26186194, 28514442, 33961781]; HHIPL1 (BioGRID) [PMID 33961781]; HNRNPL (BioGRID) [PMID 28611215]; HSPA5 (IntAct/BioGRID/HPRD) [PMID 12356756, 24473200, 25877869, 28514442, 29323281, 31258504 and 2 more]; HSPA9 (IntAct) [PMID 31258504]; IDS (BioGRID) [PMID 33961781]; ISLR (BioGRID) [PMID 33961781]; KNDC1 (BioGRID) [PMID 33961781]; LCN6 (BioGRID) [PMID 33961781]; LCN9 (BioGRID) [PMID 33961781]; LRRC59 (BioGRID) [PMID 34079125]; MGARP (BioGRID) [PMID 31536960]; NAAA (BioGRID) [PMID 33961781]; NME2P1 (BioGRID) [PMID 33961781]; NUDCD1 (IntAct) [PMID 29021621]; OMA1 (IntAct/BioGRID) [PMID 28514442, 33961781]; OSGEP (BioGRID) [PMID 35831314]; PDGFRL (BioGRID) [PMID 33961781]; PDIA4 (BioGRID) [PMID 34079125]; PFDN4 (BioGRID) [PMID 26344197]; PHETA1 (BioGRID) [PMID 33961781]; POC1A (IntAct/BioGRID) [PMID 28514442, 31258504, 33961781].
SIL1 interacts with POC1B (IntAct/BioGRID) [PMID 28514442, 33961781]; PON2 (IntAct/BioGRID) [PMID 26186194, 28514442, 33961781]; PPP2R2B (BioGRID) [PMID 33961781]; PRELP (BioGRID) [PMID 33961781]; PRTN3 (BioGRID) [PMID 33961781]; PSMD8 (BioGRID) [PMID 26344197]; PTCH1 (BioGRID) [PMID 33961781]; PTPRO (BioGRID) [PMID 27432908, 28675297]; SCGB2A2 (BioGRID) [PMID 33961781]; SEC61B (BioGRID) [PMID 34079125]; SERPINB11 (IntAct/BioGRID) [PMID 28514442]; SGTB (IntAct/BioGRID) [PMID 32296183]; SIRPD (BioGRID) [PMID 33961781]; SMAD9 (IntAct/BioGRID/HPRD) [PMID 15231748]; ST8SIA5 (BioGRID) [PMID 33961781]; SYNE3 (BioGRID) [PMID 34079125]; TCTN1 (IntAct/BioGRID) [PMID 26638075]; TGOLN2 (BioGRID) [PMID 35696571]; TMEM25 (BioGRID) [PMID 33961781]; TOP3B (BioGRID) [PMID 35748872]; TRIM67 (BioGRID) [PMID 36215168]; UBQLN1 (IntAct/BioGRID) [PMID 25416956]; UBR1 (IntAct/BioGRID) [PMID 28514442, 33961781]; UBR2 (IntAct/BioGRID) [PMID 28514442]; VEGFD (BioGRID) [PMID 33961781].
SIL1 interacts with WNT10B (BioGRID) [PMID 33961781].